Term: hypotrichosis 6
Species: Homo sapiens
Database: DISEASES (Jensen lab), knowledge channel; confidence from 1 to 5
Description: A hypotrichosis that has material basis in a autosomal recessive mutation of the DSG4 gene on chromosome 18q12.1.
Identifier: DOID:0110703
Synonyms: DSG4-RELATED CONDITION; HTL; HYPT6; LAH; LAH1; localized hypotrichosis, autosomal recessive
Parent terms: is a autosomal recessive disease; is a hypotrichosis

Genes annotated directly (3):
- DSG4 (desmoglein 4): confidence 5, MedlinePlus
- LIPH (lipase H): confidence 5, MedlinePlus
- LPAR6 (lysophosphatidic acid receptor 6): confidence 5, MedlinePlus
